Set: leftventricular
Species: Homo sapiens
Database: Harmonizome dataset GeneRIF Biological Term Annotations
Set type: biological term
Association: gene-biological term associations from literature-supported statements describing functions of genes
Measurement: association by literature curation

Genes (7):
- AGT (angiotensinogen)
- ACE (angiotensin I converting enzyme)
- NPPB (natriuretic peptide B)
- CST3 (cystatin C)
- CD36 (CD36 molecule (CD36 blood group))
- PRDM16 (PR/SET domain 16)
- AGTR1 (angiotensin II receptor type 1)
